Organism: Mus musculus
Source: miEAA, miRWalk GO mature

microRNAs (33):
mmu-let-7b-5p mmu-miR-125b-5p mmu-miR-146a-5p mmu-miR-149-5p mmu-miR-150-5p mmu-miR-16-5p mmu-miR-17-5p mmu-miR-181a-5p mmu-miR-19b-3p mmu-miR-200a-3p mmu-miR-200b-3p mmu-miR-200c-3p mmu-miR-20b-5p mmu-miR-221-3p mmu-miR-222-3p mmu-miR-223-3p mmu-miR-24-3p mmu-miR-26a-5p mmu-miR-297a-5p mmu-miR-298-5p mmu-miR-30a-5p mmu-miR-30e-5p mmu-miR-31-5p mmu-miR-324-3p mmu-miR-340-5p
mmu-miR-34b-5p mmu-miR-351-5p mmu-miR-429-3p mmu-mir-483 mmu-miR-494-3p mmu-miR-7b-5p mmu-miR-9-5p mmu-miR-93-5p

microRNA set: GO0043406 positive regulation of map kinase activity
